Disease: congenital anomalies of the kidney and urinary tract 2
Species: Mus musculus
Database: Alliance of Genome Resources disease annotations
Description: A congenital anomalies of the kidney and urinary tract that has material basis in heterozygous mutation in the TBX18 gene on chromosome 6q14.
Identifier: DOID:0080207
Synonyms: CAKUT2; congenital anomalies of kidney and urinary tract 2; Hydronephrosis Due To Pujo; MCRD; Multicystic Renal Dysplasia, Bilateral; pelvi-ureteric junction obstruction
Parent terms: is a congenital anomalies of the kidney and urinary tract; is a ureteropelvic junction obstruction; is a hydronephrosis; is a ureteral obstruction; is a Multicystic Dysplastic Kidney
Evidence codes: IEA electronic annotation

Associated genes (4):
- Tbx18 (T-box18): implicated via orthology, IEA based on TBX18 (Hsa)
- Bmp4 (bone morphogenetic protein 4): implicated via orthology, IEA based on BMP4 (Hsa)
- Timp1 (tissue inhibitor of metalloproteinase 1): marker via orthology, IEA based on TIMP1 (Hsa)
- Mmp9 (matrix metallopeptidase 9): marker via orthology, IEA based on MMP9 (Hsa)
